Organism: Homo sapiens
Source: Enrichr library DSigDB
Set type: genes related to a drug: targets, kinase assay hits, perturbation signatures and literature links
Resource: http://tanlab.ucdenver.edu/DSigDB/DSigDBv1.0/

Genes (17):
CASP3 STK33 IL6R BCL2L1 BCL2 LDLR CYP1A1 ABCB1 VEGFA BAX NPHS1 MITF CCL4 IRF1 ABCC1 CXCL8 CCL2

Gene set: puromycin CTD 00006652
